# GTF2F1

Organism: Homo sapiens
Source: miEAA, miRTarBase mature

microRNAs (59):
hsa-miR-4487, hsa-miR-6134, hsa-miR-665, hsa-miR-7515, hsa-miR-586, hsa-miR-6878-5p, hsa-miR-4786-5p, hsa-miR-615-3p, hsa-miR-122-5p, hsa-miR-455-3p, hsa-miR-6760-5p, hsa-miR-558, hsa-miR-181b-2-3p, hsa-miR-4441, hsa-miR-494-3p, hsa-miR-1178-5p, hsa-miR-181b-3p, hsa-miR-4293, hsa-miR-6761-5p, hsa-miR-504-3p, hsa-miR-5004-5p, hsa-miR-4420, hsa-miR-3160-3p, hsa-miR-143-5p, hsa-miR-6754-5p,
hsa-miR-423-5p, hsa-miR-1265, hsa-miR-6076, hsa-miR-219b-3p, hsa-miR-6851-5p, hsa-miR-302f, hsa-miR-4270, hsa-miR-5693, hsa-miR-4430, hsa-miR-4728-3p, hsa-miR-3689d, hsa-miR-136-3p, hsa-miR-6880-5p, hsa-miR-211-3p, hsa-miR-3135b, hsa-miR-548s, hsa-miR-4493, hsa-miR-765, hsa-miR-3190-5p, hsa-miR-5698, hsa-miR-7847-3p, hsa-miR-3926, hsa-miR-29c-5p, hsa-miR-6086, hsa-miR-6797-3p,
hsa-miR-6499-3p, hsa-miR-4324, hsa-miR-3943, hsa-miR-5702, hsa-miR-7154-3p, hsa-miR-6516-5p, hsa-miR-6165, hsa-miR-3652, hsa-miR-377-5p
